mmu-miR-3067-5p
Mus musculus, Enrichr library miRTarBase 2017

Set type: experimentally supported targets of a microRNA
Resource: http://mirtarbase.mbc.nctu.edu.tw/

Genes (22):
- Adamtsl1 (ADAMTS-like 1)
- Auts2 (autism susceptibility candidate 2)
- Cd300lf (CD300 molecule like family member F)
- Cdc27 (cell division cycle 27)
- Chrna2 (cholinergic receptor nicotinic alpha 2 subunit)
- Dsg2 (desmoglein 2)
- E4f1 (E4F transcription factor 1)
- Edaradd (EDAR associated via death domain)
- Fa2h (fatty acid 2-hydroxylase)
- Fam81a (family with sequence similarity 81, member A)
- Hook3 (hook microtubule tethering protein 3)
- Opa1 (OPA1, mitochondrial dynamin like GTPase)
- Pak6 (p21 (RAC1) activated kinase 6)
- Pbx1 (pre B cell leukemia homeobox 1)
- Pkn2 (protein kinase N2)
- Ptgr2 (prostaglandin reductase 2)
- Rad54l2 (RAD54 like 2 (S. cerevisiae))
- Stx16 (syntaxin 16)
- Tgm3 (transglutaminase 3, E polypeptide)
- Usp40 (ubiquitin specific peptidase 40)
- Vldlr (very low density lipoprotein receptor)
- Zbtb26 (zinc finger and BTB domain containing 26)
